abnormal pupillary function
Rattus norvegicus, Rat Genome Database disease ontology annotations

Identifier: DOID:11518
Synonyms: abnormal pupillary functions
Parent terms: is a pupil disease
Child terms with annotated genes: BLADDER DYSFUNCTION, AUTONOMIC, WITH IMPAIRED PUPILLARY REFLEX AND SECONDARY CAKUT (1)
Evidence codes: ISO sequence orthology

Genes annotated directly (1):
- Sptbn4 (spectrin, beta, non-erythrocytic 4): ISO from ClinVar PMID:28540413

Further genes annotated to more specific terms (1):
- Chrna3 (cholinergic receptor nicotinic alpha 3 subunit)
